# BL41

Organism: Homo sapiens
Source: Harmonizome dataset CCLE Cell Line Gene CNV Profiles
Set type: cell line
Association: gene-cell line associations by copy number variation of gene across cell lines
Measurement: copy number variation by microarray

Human Burkitt lymphoma cell line; established from the tumor tissue of an 8-year-old Caucasian boy with Burkitt lymphoma. (BRENDA Tissue and Enzyme Source Ontology, BTO_0003854)

High copy number (266):
SPRED2 RASGEF1B LANCL3 FAM186A CCDC40 HJV USP22 CCDC144NL MAP2K3 TMEM11 NATD1 PDZK1 CD160 GPHRA PEX11B RBM8A NUDT17 GNRHR2 PIAS3 ANKRD35 POLR3C ITGA10 TXNIP ANKRD34A POLR3GL
LIX1L KCNJ12 KCNJ18 DHRS7B LOC388692 LINC02693 MIR5087 CDRT15L2 CCDC144CP SPECC1 AKAP10 ULK2 KIAA0040 MACO1 RNF115 RHCE GPHRB GPR52 ATP1B1 ANKRD36BP1 TBX19 LOC100505918 XCL2 MIR557 XCL1
SLC19A2 BLZF1 CCDC181 MRPS14 HYDIN2 CACYBP TNN RC3H1 SCYL3 METTL18 FIRRM MIR3119-1 MIR3119-2 NTMT2 LINC01142 FMO6P FMO3 MIR1295A MIR1295B F5 GORAB SELP SELL FMO1 FMO2
LINC00626 DPT SERPINC1 SNORD80 SNORD74 SNORD78 SNORD79 ZBTB37 SNORD76 SNORD44 SNORD47 GAS5-AS1 SNORD77 SNORD75 GAS5 SNORD81 LGALS9B TMEM236 TNFSF4 TNFSF18 MIR214 DNM3OS MIR3120 MIR199A2 LOC100506023
SUCO METTL13 SELE PRRX1 MROH9 TOP1P1 FMO4 DDAH1 PRDX6 CENPL SLC9C2 PIGC C1orf105 FASLG MYOC VAMP4 KIFAP3 KLHL20 KIF21A SLC2A13 DARS2 LOC730159 PRRC2C ANKRD45 SEC22B
REDIC1 ABCD2 EREG CDYL2 NME7 LRRK2 ARNT KRT16P3 DYNC1I1 UMODL1 DNM3 OCM PBX1 TYW1 FCGR1CP CNTN1 NBPF11 NBPF9 PYCR3 TIGD5 GSDMD ZC3H3 MAFA RHPN1-AS1 RHPN1
ZNF623 GFUS NAPRT EEF1D MROH6 NRBP2 PUF60 MIR937 SCRIB CCDC88A ZNF696 GLI4 ZFP41 MIR4664 SACK1H IQANK1 BLOC1S6 TOP1MT EPPK1 HSF1 SCX BOP1 DGAT1 SCRT1 CATSPERQ
SERF2-C15ORF63 SERF2 SERINC4 MFAP1 MIR1282 HYPK EIF3J-DT EIF3J MIR661 CTDSPL2 COXFA4L3 MIR147B SLC30A4 CCDC166 LINC02878 HMGN2P46 MAPK15 DUOXA1 DUOXA2 DUOX1 SHF EXOSC4 CKMT1B SHARPIN MAF1
WDR97 CYC1 GRINA SPATC1 PARP10 GPAA1 OPLAH SLC52A2 FBXL6 PIN4P1 PPP1R16A ZNF34 ZNF251 WDR76 RECQL4 SLC33A2 C8orf82 LRRC14 ARHGAP39 LRRC24 GPT SLC28A2 GOLM2 PATL2 B2M
SPG11 PLEC TERB2 AFG2B GATM ZNF707 SLC39A4 VPS28 CPSF1 MIR1234 MIR939 ADCK5 TONSL MROH1 C8orf33 HGH1 ZNF517 RPL8 COMMD5 ZNF7 GJA8 GJA5 ZNF250 NBPF10 FOXH1
TRIM69 SQOR STRC KIFC2 TMED10P1 ZNF16 ZNF252P-AS1 FRMD5 ZNF252P SRGAP2 PDIA3P1 CHD1L ACP6 BCL9 PPIAL4E PDSS2

Low copy number (489):
PAPPA2, KIF27, COL6A4P2, OS9, TOR3A, RASAL2-AS1, SEC16B, TOR1AIP2, ALG1L1P, ROPN1B, DPH6, RUVBL1, SEC61A1, TPRA1, MCM2, RAB7A, LOC653712, CFAP92, RPN1, ACAD9, LINC01565, GP9, RAB43, ABTB1, PODXL2,
CNBP, TRH, KBTBD12, ISY1, ISY1-RAB43, TMCC1-DT, TMCC1, RHO, H1-8, MBD4, SNORA7B, HMCES, COPG1, IFT122, UGT2A3, UGT2B11, MUC13, KLF15, COL6A6, MIR488, TXNRD3, NUP210P1, FAM20B, C1orf220, MIR4424,
TEX35, ANGPTL1, CHST13, UROC1, LOC730102, NPHS2, SCARNA3, EPRS1, EFCC1, GNRHR, UBA6-DT, UBA6, DNAJB8, LOC90246, GATA2, DNAJB8-AS1, H1-10-AS1, H1-10, STAP1, SLC36A2, GM2A, CCDC69, TNIP1, CNOT8, CCDC14,
ROPN1, MIR5002, ALDH1L1-AS1, MIR5092, HEG1, SNX4, ZNF148, OSBPL11, UMPS, ASTN1, GEMIN5, KIF4B, MRPL22, BRINP2, C3orf22, RALGPS2, CFAP100, ZXDC, TOR1AIP1, EFCAB12, RPL32P3, SLC36A1, ATOX1, MGLL, YTHDC1,
UGT2B7, EPHA5-AS1, HSPBAP1, SLC49A4, LOC100129550, FAXDC2, MYLK-AS1, ALDH1L1-AS2, SLC41A3, ITGB5, PLXNA1, LINC00488, LINC01205, C3orf85, DPPA2, DPPA4, TMPRSS11GP, TMPRSS11A, PLXND1, CENPC, G3BP1, SPARC, TMPRSS11B, TMPRSS11BNL, FTLP10,
PARP15, DTX3L, PARP14, CD86, WDR5B, FAM162A, KPNA1, GOLGB1, IQCB1, ALDH1L1, SLC12A8, CHCHD6, RNU5F-1, SRD5A3, SRD5A3-AS1, TMEM165, FAM163A, RASAL2, TMPRSS11D, MIX23, COP1, PDIA5, CSTA, ILDR1, PARP9,
SLC15A2, EAF2, CASR, NMU, PDCL2, CLOCK, ARGFX, SOX2-OT, NDUFB4, LRRC58, MIR198, RABL3, HGD, RPL21P44, B4GALT4, UPK1B, COX17, NR1I2, CFAP91, TMPRSS7, GCSAM, SLC9C1, TAGLN3, MIR567, C3orf52,
NECTIN3-AS1, CD200R1, RMP64, ZBED2, SLC35A5, CCDC80, GTPBP8, CD200R1L, GAP43, CFAP44-AS1, ZNF80, QTRT2, DRD3, C22orf42, ABL2, STXBP5L, TEX55, RETNLB, LINC00636, RNU6-35P, BTLA, HCLS1, ADCY5, CD200, MYLK,
GPR156, TDRD5, PDGFRA, CHIC2, POPDC2, NAA50, USF3, SIDT1, SPICE1, ATP6V1A, MIR4446, ABHD10, PLCXD2, NECTIN3, TIGIT, MIR568, MIR4796, CD96, TECRL, PHLDB2, LINC00635, CCDC54, BBX, HHLA2, CIP2A,
TRAT1, TRPM7, EEFSEC, DZIP3, GC, AMBN, MUC7, ODAM, FDCSP, UGT2B4, MIR548I1, CEP135, CRACD, LARP1, GSX2, GSK3B, CD80, POGLUT1, TMEM39A, TIMMDC1, ADPRH, FSTL1, CCDC191, ZBTB20-AS1, ZDHHC23,
IGSF11-AS1, SYT14P1, LINC00882, IFT57, CD47, HMGCLL1, GLRA1, CABS1, OPRPN, DCK, UTP3, JCHAIN, ENAM, SULT1B1, HTN1, HTN3, STATH, CSN1S2BP, PRR27, CSN1S1, CSN2, SLC35F1, POLQ, SPINK2, POLR2B,
NOA1, ARL9, PAICS, AASDH, PPAT, BPNT1, GTF2E1, CFAP44, PLA1A, KDR, ATG3, IGSF11, LOC550113, GRSF1, MORC1, MYH15, SLC36A3, CSN1S2AP, SULT1E1, EPHA5, HACD2, FAM86JP, HOPX, EXOC1, REST,
CBLB, ARHGAP31, BOC, LIPK, COL6A5, MOB1B, TMPRSS11F, SLC4A4, WASHC2A, LOC644145, SPMAP2L, AMTN, ALCAM, N4BP1, GLB1, LRRC37A4P, ANXA6, MIR3134, CSN3, SEC22A, ALB, CXCL1, CXCL5, PPBP, PF4,
CXCL6, CXCL8, CXCL3, PPBPP2, LOC728040, AFP, NPFFR2, GRAMD1C, CAD, UGT2A2, RUFY3, MIR4679-2, MIR4679-1, SEMA5B, IGFBP7, COX18, PF4V1, CXCL2, FBXO40, KIT, SMR3A, TMPRSS2, GUCA1C, TNR, UGT2A1,
SMR3B, AFM, EPGN, GRAPL, FAS, FAS-AS1, RASSF6, SOAT1, SLC39A12, LIPN, ANKRD22, ACTA2, STAMBPL1, SRP72, IGFBP7-AS1, LIPM, OR51A4, ANKRD17, STAG1, SNX29P2, MIR4678, MTHFD2L, MINPP1, FAM25A, GLUD1,
ADIRF, MMRN2, SNCG, DCT, FAM86HP, ADAMTS3, FAT2, GAPT, PLK2, MIR2681, BIVM-ERCC5, ERCC5, MIR548AS, AGAP11, TGDS, METTL21C, TEX30, LRTM3, METTL21EP, IPO5, MIR4705, RAP2A, ADGRL3, TPP2, BMPR1A,
SOX21, GPR180, LINC00460, GPC6-AS2, BIVM, POGLUT2, LIG4, DNAJC3, PCCA-AS1, MYO16-AS1, SLC10A2, OXGR1, LINC00359, LOC401134, ARGLU1-DT, FGF14-AS2, OVCA2, DPH1, MIR212, MIR132, OR1G1, OR1A2, CLUH, OR1D2, OR1A1,
OR3A1, OR3A2, HIC1, TMTC4, TNFSF13B, ABHD13, SELENOT, PAPSS2, MBNL2, EFNB2, ARGLU1, LINC00443, FGF14-IT1, MIR4306, SRR, SNORD91A, TSR1, SNORD91B, MNT, MIR1253, PAFAH1B1, OR1D4, OR1E2, DZIP1, OR1E1,
OR3A3, ASPA, SPATA22, SERPINF2, RNF113B, FKSG29, MIR623, TRPV3, RPA1, P2RX5-TAX1BP3, EMC6, TAX1BP3, P2RX5, ZIC5, ZIC2, METTL16, PGA3, RTN4RL1, MIR22HG, MIR22, TLCD2, WDR81, ATP2A3, OR3A4P, P2RX1,
CAMKK1, MYBBP1A, GGT6, SPNS2, HASPIN, UBAC2-AS1, MIR3170, SHPK, UGGT2, OR1D5, MYO1C, PITPNA-AS1, PGA4, INPP5K
